ARSH (Homo sapiens): relations recorded in curated interaction databases

ARSH interacts with GPHN (BioGRID) [PMID 33961781]; HERC4 (BioGRID) [PMID 33961781]; ITCH (BioGRID) [PMID 33961781].